ZSCAN16 (zinc finger and SCAN domain containing 16)
Homo sapiens, ChEA3 tissue library, liver

Content: genes co-expressed with the factor in samples of this tissue

Co-expressed genes (300):
TBCC SNRNP40 RPA2 FANCF METTL5 EEF1E1 TBCCD1 ZNF669 GGPS1 DUSP12 MTX2 LRR1 CD58 EXOSC8 ALG6 YEATS4 SRI SLBP EXOSC3 ABT1 VTA1 C2orf15 NCBP2AS2 YTHDF2 SMPD2
MED19 RDH14 ISY1 HYLS1 TOMM5 GEMIN7 RP11-345J4.5 PPP1CA TAF9 TSEN54 HSPE1-MOB4 NUP35 PSMA1 VMA22 ZNF230 TMEM216 DCUN1D5 TSN PLGRKT RP11-572P18.1 ENOPH1 SS18L2 CLIC1 TMX2 TSG101
H2AZ1 METTL23 POLR1F EMC4 ALKBH4 PSMG2 RINL TUBD1 MRM2 SF3B6 TSEN15 SNRNP27 DPM1 H3-3B ADPRS TRMO METTL18 CKS2 PPIH HAT1 PHAX CYCS NFXL1 POP4 PIGC
TP53RK MED18 STARD3NL BCAS2 RPS6KA1 TSNAX SLC61A1 SNRPD1 MRPL48 CHCHD3 UTP18 ATP5PB SRP9 ISCA2 STN1 KRT10 PIGH GGCT SNRPB2 DPY30 DMAC2 SMAGP BUB3 NPRL2 PSMD10
AP1S3 AK6 HMGN1 LSM5 PIGU PTPMT1 CENPH PPIL1 SNRPC RNF7 CKLF MAD2L1 DAD1 RPP30 FDFT1 FRG1BP METTL2A DTYMK PSMA4 MRPL13 C14orf119 MANSC1 COX19 B9D2 MKRN2OS
LSM2 CIAPIN1 CTD-2021K4.1 SUMO2 NIPSNAP2 PPP2CA RPL36AL GMNN PSMB1 CDK5RAP1 LEMD1 TMED4 SYNGR2 BECN1 SLC25A14 IER3IP1 ABITRAM DCTPP1 PDCD2 EXOSC1 JPT1 RPL32P29 FUNDC1 MRPL21 CNBD2
TM2D1 NT5C XRCC4 MRPL50 NUP37 RAE1 COMMD8 ENPP5 TMX1 CENPQ ENPP4 EDEM2 KDF1 BUD31 SMIM29 DBR1 CDKN3 POP7 RPS2P32 ATP5PO NUDT15 BSPRY PSMA6 VBP1 MRPS7
MCTS2 COA1 SSB ACTR6 STAG3L4 BRIX1 SLC9A2 DHRS7B CSTF1 TMEM69 RHNO1 RPL9P7 ARPC3 FGFBP3 HARBI1 PSMG3 MED7 SNRPE ZNG1B MRPL22 FARSB OLA1 ELOVL1 SAAL1 CDPF1
CACYBP WRAP73 SDHAF3 HSF2 NSMCE3 STMN1 SFT2D1 COG2 ZNF830 PET117 LSM4 PTGER2 SEC11A NGDN CLP1 SDHAF1 RABGGTA RTCA WDSUB1 POLR3K ATP5MJ SHLD3 CLDN7 HDDC3 MRPL43
TMEM11 PTGES3 RCN2 SIRT7 EMC8 TINF2 VPS29 DGUOK RAB9A DNAAF10 UBBP1 PABPC1P3 NOA1 ARPC2 SDF2 GAPDHP64 MRPL42 TPI1 SFR1 KRT18P17 IDH3B EIF3I C9orf85 UBE2T GMDS
PIGF PAXX DYNLT1 VDAC2 UQCRFS1 GLMN GTF2A2 PABIR3 UBA52P6 NIPA2 BLOC1S4 MYL12B MCRS1 DTNBP1 CPSF3 GMCL1 RFC2 ARHGEF39 C1QBP GAPDHP60 GLB1L2 TRAPPC4 PUSL1 RPS19 PDCD2L
APOO TIMMDC1 RPS27L MED10 MORN2 MYCBP HAUS1 CHAC2 NDUFA12 AAR2 PLEKHJ1 DNAJC8 RBM34 TECR TMEM147 DRG1 MRPL16 RP11-486A14.1 BTF3 POLE3 ANKRD22 FAM120AOS ZNF581 MOAP1 MTMR8
